GO term: amyloid-beta clearance by cellular catabolic process
Species: Sus scrofa
Database: Gene Ontology annotations
Description: The process in which amyloid-beta is removed from extracellular brain regions by cell surface receptor-mediated endocytosis, followed by intracellular degradation.
Identifier: GO:0150094
Parent terms: is a catabolic process; is a amyloid-beta metabolic process; is a amyloid-beta clearance
Aspect: biological process
Evidence codes: IBA biological aspect of ancestor; IEA electronic annotation

Genes annotated directly (3):
- LOC100511343 (platelet glycoprotein 4): involved in, IBA
- LRP4 (LDL receptor related protein 4): involved in, IEA
- TREM2 (triggering receptor expressed on myeloid cells 2): involved in, IEA
